visceral motor neuron differentiation
Gallus gallus, Gene Ontology annotations

The process in which neuroepithelial cells in the neural tube acquire specialized structural and/or functional features of visceral motor neurons. Visceral motor neurons innervate glandular targets and are responsible for transmission of motor impulses from the brain to the periphery. Differentiation includes the processes involved in commitment of a cell to a specific fate.

Identifier: GO:0021524
Parent terms: is a spinal cord motor neuron differentiation
Aspect: biological process
Evidence codes: IEA electronic annotation

Genes annotated directly (1):
- TBX20 (T-box 20): involved in, IEA
